# positive regulation of DNA replication

Organism: Schizosaccharomyces pombe
Source: Gene Ontology annotations
Aspect: biological process
Evidence codes: NAS non-traceable author statement

Any process that activates or increases the frequency, rate or extent of DNA replication.

Genes annotated directly (1):
- pcn1 (DNA polymerase delta processivity factor): involved in, NAS PMID:8663159

Complexes and other annotated entities (1):
- PCNA homotrimer: involved in, NAS PMID:8663159

Further genes annotated to more specific terms (7):
- rad3 (ATR checkpoint kinase Rad3)
- hsk1 (Dbf4(Dfp1)-dependent protein kinase Hsk1)
- rim1 (single-strand DNA-binding protein Rim1)
- tel1 (ATM checkpoint kinase)
- dfp1 (Hsk1-Dfp1 kinase complex regulatory subunit Dfp1)
- cdc2 (cyclin-dependent protein kinase Cdk1/Cdc2)
- mek1 (meiosis-specific serine/threonine protein kinase)

Identifier: GO:0045740
Synonyms: up regulation of DNA replication; up-regulation of DNA replication; upregulation of DNA replication
Parent terms: is a regulation of DNA replication; is a positive regulation of DNA metabolic process
Regulates: positively regulates DNA replication
Child terms with annotated genes: positive regulation of DNA-templated DNA replication (7)
